Organism: Homo sapiens
Source: miEAA, NPInter mature

microRNAs (4):
hsa-miR-25-3p, hsa-miR-324-3p, hsa-miR-4268, hsa-miR-602

microRNA set: ASS1
